Organism: Mus musculus
Source: DIANA-TarBase v9

Targets supported by HITS-CLIP (8):
- Acvr1b (activin A receptor, type 1B)
- Bscl2 (BSCL2 lipid droplet biogenesis associated, seipin)
- Clta (clathrin light chain A)
- Ddx3y (DEAD box helicase 3, Y-linked)
- Irf4 (interferon regulatory factor 4)
- Mapk3 (mitogen-activated protein kinase 3)
- Tent5a (terminal nucleotidyltransferase 5A)
- Vps50 (VPS50 EARP/GARPII complex subunit)

microRNA: mmu-miR-20b-3p
